# neurodevelopmental disorder with microcephaly, cataracts, and renal abnormalities

Organism: Xenopus tropicalis
Source: Alliance of Genome Resources disease annotations
Evidence codes: IEA electronic annotation

An autosomal recessive intellectual developmental disorder that is characterized by global developmental delay, microcephaly, cataracts, and renal abnormalities and that has material basis in homozygous mutation of the GEMIN4 gene on chromosome 17p13.

Associated genes (1):
- gemin4 (gem nuclear organelle associated protein 4): implicated via orthology, IEA based on GEMIN4 (Hsa)

Identifier: DOID:0081263
Synonyms: GEMIN4-RELATED CONDITION; NEDMCR; NEDMCR syndrome
Parent terms: is a autosomal recessive intellectual developmental disorder; is a microcephaly; is a kidney disease; is a cataract
